Organism: Caenorhabditis elegans
Source: WormEnrichr library GO Biological Process AutoRIF
Set type: genes linked to the term through PubMed papers that mention both

Genes (11):
skn-1, hsf-1, mel-26, daf-16, syg-1, drh-3, sel-10, skp-1, skr-1, ego-1, lig-4

Set: proteasome assembly (GO:0043248)
